# acyl-CoA biosynthetic process

Organism: Sus scrofa
Source: Gene Ontology annotations
Aspect: biological process
Evidence codes: IEA electronic annotation

The chemical reactions and pathways resulting in the formation of acyl-CoA, any derivative of coenzyme A in which the sulfhydryl group is in thiolester linkage with an acyl group.

Genes annotated directly (1):
- ACLY (ATP citrate lyase): involved in, IEA

Further genes annotated to more specific terms (25):
- ACACA (acetyl-CoA carboxylase alpha)
- ACACB (acetyl-CoA carboxylase beta)
- ACAT1 (acetyl-CoA acetyltransferase 1)
- ACSL1 (acyl-CoA synthetase long chain family member 1)
- ACSL5 (acyl-CoA synthetase long chain family member 5)
- ACSS1 (acyl-CoA synthetase short chain family member 1)
- ACSS2 (acyl-CoA synthetase short chain family member 2)
- DLAT (dihydrolipoamide S-acetyltransferase)
- DLD (dihydrolipoamide dehydrogenase)
- DLST (dihydrolipoamide S-succinyltransferase)
- ELOVL1 (ELOVL fatty acid elongase 1)
- ELOVL3 (ELOVL fatty acid elongase 3)
- ELOVL4 (ELOVL fatty acid elongase 4)
- ELOVL5 (ELOVL fatty acid elongase 5)
- ELOVL6 (ELOVL fatty acid elongase 6)
- ELOVL7 (ELOVL fatty acid elongase 7)
- GCDH (glutaryl-CoA dehydrogenase)
- MLYCD (malonyl-CoA decarboxylase)
- MMUT (methylmalonyl-CoA mutase)
- OGDH (oxoglutarate dehydrogenase)
- PCCA (propionyl-CoA carboxylase subunit alpha)
- PDHA1 (pyruvate dehydrogenase E1 subunit alpha 1)
- PDHB (pyruvate dehydrogenase E1 subunit beta)
- PDHX (pyruvate dehydrogenase complex component X)
- PPCS (phosphopantothenoylcysteine synthetase)

Identifier: GO:0071616
Synonyms: acyl-CoA anabolism; acyl-CoA biosynthesis; acyl-CoA formation; acyl-CoA synthesis
Parent terms: is a acyl-CoA metabolic process; is a sulfur compound biosynthetic process; is a purine-containing compound biosynthetic process; is a nucleoside phosphate biosynthetic process
Child terms with annotated genes: acetyl-CoA biosynthetic process (11); fatty-acyl-CoA biosynthetic process (10); succinyl-CoA biosynthetic process (5); malonyl-CoA biosynthetic process (3)
